Organism: Mus musculus (genes given as human orthologs)
Source: Harmonizome dataset MPO Gene-Phenotype Associations
Set type: phenotype
Association: gene-phenotype associations from phenotyping studies of knockout mice
Measurement: association by various assays depending on phenotype

Genes (9):
- PDGFRB (platelet derived growth factor receptor beta)
- GRIP1 (glutamate receptor interacting protein 1)
- PLG (plasminogen)
- FZD4 (frizzled class receptor 4)
- TSPAN12 (tetraspanin 12)
- IL18 (interleukin 18)
- VEGFA (vascular endothelial growth factor A)
- COL4A1 (collagen type IV alpha 1 chain)
- FBLN1 (fibulin 1)

Set: eye hemorrhage
bleeding into the eye (Mammalian Phenotype Ontology, MP_0006203)
Link: http://www.informatics.jax.org/searches/Phat.cgi?id=MP:0006203
